Organism: Xenopus tropicalis
Source: Alliance of Genome Resources disease annotations
Evidence codes: IEA electronic annotation

Associated genes (144):
- nop10 (NOP10 ribonucleoprotein): implicated via orthology, IEA based on NOP10 (Hsa)
- bcor (BCL6 corepressor): implicated via orthology, IEA based on BCOR (Hsa)
- gfer (growth factor, augmenter of liver regeneration): implicated via orthology, IEA based on GFER (Hsa)
- crygdl.19 (crystallin gamma D like gene 19): implicated via orthology, IEA based on Cryge (Mmu)
- slc2a3 (solute carrier family 2 member 3): marker via orthology, IEA based on Slc2a3 (Rno)
- med27 (mediator complex subunit 27): implicated via orthology, IEA based on MED27 (Hsa)
- LOC100496716 (interleukin-18): marker via orthology, IEA based on Il18 (Rno)
- gclc (glutamate-cysteine ligase, catalytic subunit): implicated via orthology, IEA based on Gclc (Mmu)
- cryga.7 (crystallin gamma a gene 7): implicated via orthology, IEA based on Cryga (Mmu), Cryge (Mmu); IEA based on CRYGC (Hsa)
- crygdl.5 (crystallin gamma D like gene 5): implicated via orthology, IEA based on CRYGC (Hsa); IEA based on Cryga (Mmu), Cryge (Mmu)
- LOC116412112 (gamma-crystallin-1-like): implicated via orthology, IEA based on CRYGC (Hsa); IEA based on Cryga (Mmu), Cryge (Mmu)
- LOC101731166 (gamma-crystallin-4): implicated via orthology, IEA based on CRYGC (Hsa); IEA based on Cryga (Mmu)
- cryga.4 (crystallin gamma a gene 4): implicated via orthology, IEA based on CRYGC (Hsa); IEA based on Cryge (Mmu)
- fgf2 (fibroblast growth factor 2): marker via orthology, IEA based on FGF2 (Hsa)
- maf (v-maf avian musculoaponeurotic fibrosarcoma oncogene homolog): implicated via orthology, IEA based on MAF (Hsa)
- crim1 (cysteine rich transmembrane BMP regulator 1 (chordin-like)): implicated via orthology, IEA based on crim1 (Dre)
- crygdl.13 (crystallin gamma D like gene 13): implicated via orthology, IEA based on CRYGC (Hsa); IEA based on Cryga (Mmu)
- LOC101731560 (gamma-crystallin-4): implicated via orthology, IEA based on Cryga (Mmu); IEA based on CRYGC (Hsa)
- galt (galactose-1-phosphate uridylyltransferase): implicated via orthology, IEA based on Galt (Rno); IEA based on GALT (Hsa)
- crybb1 (crystallin beta B1): implicated via orthology, IEA based on CRYBB1 (Hsa)
- dnase2b (deoxyribonuclease II beta): implicated via orthology, IEA based on Dnase2b (Mmu)
- crygdl.9 (crystallin gamma D like gene 9): implicated via orthology, IEA based on CRYGC (Hsa); IEA based on Cryga (Mmu)
- nr3c1 (nuclear receptor subfamily 3 group C member 1): implicated via orthology, IEA based on Nr3c1 (Rno)
- nfe2l2 (NFE2 like bZIP transcription factor 2): implicated via orthology, IEA based on NFE2L2 (Hsa)
- crygdl.16 (crystallin gamma D like gene 16): implicated via orthology, IEA based on CRYGC (Hsa); IEA based on Cryga (Mmu)
- crygdl.35 (crystallin gamma D like gene 35): implicated via orthology, IEA based on Cryge (Mmu)
- cryba1 (crystallin beta A1): marker via orthology, IEA based on CRYBA1 (Hsa) | implicated via orthology, IEA based on CRYBA1 (Hsa), Cryba1 (Rno)
- sord (sorbitol dehydrogenase): implicated via orthology, IEA based on Sord (Mmu)
- crygdl.33 (crystallin gamma D like gene 33): implicated via orthology, IEA based on Cryga (Mmu), Cryge (Mmu); IEA based on CRYGC (Hsa)
- LOC100490647 (gamma-crystallin-4): implicated via orthology, IEA based on CRYGC (Hsa); IEA based on Cryga (Mmu)
- LOC100490478 (gamma-crystallin-4): implicated via orthology, IEA based on CRYGC (Hsa); IEA based on Cryga (Mmu)
- pitx3 (paired like homeodomain 3): implicated via orthology, IEA based on PITX3 (Hsa)
- crygdl.7 (crystallin gamma D like gene 7): implicated via orthology, IEA based on Cryga (Mmu), Cryge (Mmu); IEA based on CRYGC (Hsa)
- gstm1 (glutathione S-transferase mu 1): implicated via orthology, IEA based on GSTM1 (Hsa)
- far1 (fatty acyl-CoA reductase 1): implicated via orthology, IEA based on FAR1 (Hsa)
- crygdl.2 (crystallin gamma D like gene 2): implicated via orthology, IEA based on Cryge (Mmu)
- cat (catalase, gene 1): marker via orthology, IEA based on CAT (Hsa), Cat (Rno)
- LOC101731459 (gamma-crystallin-4): implicated via orthology, IEA based on Cryga (Mmu); IEA based on CRYGC (Hsa)
- slc9a1 (solute carrier family 9 member 1): implicated via orthology, IEA based on Slc9a1 (Rno)
- crygdl.22 (crystallin gamma D like gene 22): implicated via orthology, IEA based on Cryge (Mmu)
- ogg1 (8-oxoguanine DNA glycosylase): implicated via orthology, IEA based on OGG1 (Hsa)
- crygdl.44 (crystallin gamma D like gene 44): implicated via orthology, IEA based on Cryga (Mmu), Cryge (Mmu); IEA based on CRYGC (Hsa)
- LOC116406455 (gamma-crystallin-1-like): implicated via orthology, IEA based on CRYGC (Hsa); IEA based on Cryga (Mmu)
- il18 (interleukin 18 gene 1): marker via orthology, IEA based on Il18 (Rno)
- crygdl.14 (crystallin gamma D like gene 14): implicated via orthology, IEA based on CRYGC (Hsa); IEA based on Cryga (Mmu)
- crygdl.23 (crystallin gamma D like gene 23): implicated via orthology, IEA based on Cryge (Mmu)
- LOC116412119 (gamma-crystallin-1-like): implicated via orthology, IEA based on Cryga (Mmu), Cryge (Mmu); IEA based on CRYGC (Hsa)
- LOC100492272 (gamma-crystallin-4-like): implicated via orthology, IEA based on CRYGC (Hsa); IEA based on Cryga (Mmu)
- crygdl.43 (crystallin gamma D like gene 43): implicated via orthology, IEA based on Cryge (Mmu)
- crygdl.31 (crystallin gamma D like gene 31): implicated via orthology, IEA based on Cryga (Mmu); IEA based on CRYGC (Hsa)
- trpm3 (transient receptor potential cation channel, subfamily M, member 3): implicated via orthology, IEA based on TRPM3 (Hsa), Trpm3 (Mmu)
- sod1 (superoxide dismutase 1): implicated via orthology, IEA based on SOD1 (Hsa)
- anxa1 (annexin A1 gene 1): marker via orthology, IEA based on Anxa1 (Rno)
- cck (cholecystokinin): implicated via orthology, IEA based on Cck (Rno)
- casp3.2 (caspase 3, gene 2): marker via orthology, IEA based on Casp3 (Rno)
- lss (lanosterol synthase (2,3-oxidosqualene-lanosterol cyclase)): implicated via orthology, IEA based on LSS (Hsa), Lss (Mmu)
- crygdl.11 (crystallin gamma D like gene 11): implicated via orthology, IEA based on Cryge (Mmu)
- crygdl.29 (crystallin gamma D like gene 29): implicated via orthology, IEA based on Cryge (Mmu)
- pon2 (paraoxonase 2): marker via orthology, IEA based on PON1 (Hsa)
- ctdp1 (CTD phosphatase subunit 1): implicated via orthology, IEA based on CTDP1 (Hsa)
- gja8 (gap junction protein alpha 8): implicated via orthology, IEA based on GJA8 (Hsa), Gja8 (Rno)
- pikfyve (phosphoinositide kinase, FYVE finger containing): implicated via orthology, IEA based on pikfyve (Dre)
- LOC100490987 (gamma-crystallin-4): implicated via orthology, IEA based on Cryga (Mmu); IEA based on CRYGC (Hsa)
- fdft1 (farnesyl-diphosphate farnesyltransferase 1): implicated via orthology, IEA based on Fdft1 (Rno)
- gpx1 (glutathione peroxidase 1): implicated via orthology, IEA based on Gpx1 (Rno)
- crygdl.48 (crystallin gamma D like gene 48): implicated via orthology, IEA based on CRYGC (Hsa); IEA based on Cryga (Mmu)
- crygdl.12 (crystallin gamma D like gene 12): implicated via orthology, IEA based on CRYGC (Hsa); IEA based on Cryga (Mmu), Cryge (Mmu)
- ints1 (integrator complex subunit 1): implicated via orthology, IEA based on ints1 (Dre)
- p3h2 (prolyl 3-hydroxylase 2): implicated via orthology, IEA based on P3H2 (Hsa)
- crybb2 (crystallin beta B2): implicated via orthology, IEA based on CRYBB2 (Hsa); IEA based on CRYBB2 (Hsa), crybb2 (Dre)
- wfs1 (Wolfram syndrome 1 (wolframin)): implicated via orthology, IEA based on Wfs1 (Rno)
- crygdl.27 (crystallin gamma D like gene 27): implicated via orthology, IEA based on CRYGC (Hsa); IEA based on Cryga (Mmu), Cryge (Mmu)
- crygbl.2 (crystallin gamma B like gene 2): implicated via orthology, IEA based on Cryga (Mmu); IEA based on CRYGC (Hsa)
- gstt1 (glutathione S-transferase theta 1): implicated via orthology, IEA based on GSTT1 (Hsa)
- cryaa (crystallin alpha A): marker via orthology, IEA based on Cryaa (Rno) | implicated via orthology, IEA based on Cryaa (Rno), cryaa (Dre)
- LOC116406504 (gamma-crystallin-1-like): implicated via orthology, IEA based on Cryge (Mmu)
- gsr (glutathione reductase): implicated via orthology, IEA based on Gsr (Rno) | marker via orthology, IEA based on GSR (Hsa)
- pank4 (pantothenate kinase 4): implicated via orthology, IEA based on PANK4 (Hsa), Pank4 (Mmu)
- LOC116412116 (gamma-crystallin-1-like): implicated via orthology, IEA based on Cryge (Mmu)
- vps13b (vacuolar protein sorting 13 homolog B): implicated via orthology, IEA based on Vps13b (Mmu)
- cdkn1b (cyclin-dependent kinase inhibitor 1B (p27, Kip1)): implicated via orthology, IEA based on Cdkn1b (Rno)
- cth (cystathionine gamma-lyase): implicated via orthology, IEA based on Cth (Rno)
- crygdl2.2 (crystallin gamma D like 2 gene 2): implicated via orthology, IEA based on Cryga (Mmu); IEA based on CRYGC (Hsa)
- LOC100491539 (glucosaminyl (N-acetyl) transferase 2 (I blood group)): implicated via orthology, IEA based on GCNT2 (Hsa)
- pgrmc1 (progesterone receptor membrane component 1): implicated via orthology, IEA based on pgrmc1 (Dre)
- LOC101731848 (gamma-crystallin-4): implicated via orthology, IEA based on CRYGC (Hsa); IEA based on Cryga (Mmu)
- mthfr (methylenetetrahydrofolate reductase (NAD(P)H)): implicated via orthology, IEA based on MTHFR (Hsa)
- xylt2 (xylosyltransferase II): implicated via orthology, IEA based on XYLT2 (Hsa)
- supt7l (SPT7 like, STAGA complex gamma subunit): implicated via orthology, IEA based on SUPT7L (Hsa)
- crygdl.6 (crystallin gamma D like gene 6): implicated via orthology, IEA based on Cryga (Mmu); IEA based on CRYGC (Hsa)
- LOC100489735 (matrix metalloproteinase-18): marker via orthology, IEA based on MMP3 (Hsa)
- dkc1 (dyskeratosis congenita 1, dyskerin): implicated via orthology, IEA based on DKC1 (Hsa)
- brca2 (BRCA2, DNA repair associated): implicated via orthology, IEA based on Brca2 (Rno)
- crygdl (crystallin gamma D like gene 1): implicated via orthology, IEA based on CRYGC (Hsa); IEA based on Cryga (Mmu)
- cryga.2 (crystallin gamma a gene 2): implicated via orthology, IEA based on CRYGC (Hsa); IEA based on Cryga (Mmu), Cryge (Mmu)
- aldh18a1 (aldehyde dehydrogenase 18 family member A1): implicated via orthology, IEA based on ALDH18A1 (Hsa)
- cat.3 (catalase, gene 3): marker via orthology, IEA based on CAT (Hsa), Cat (Rno)
- fas (Fas cell surface death receptor): marker via orthology, IEA based on FAS (Hsa)
- crygdl.28 (crystallin gamma D like gene 28): implicated via orthology, IEA based on Cryga (Mmu), Cryge (Mmu); IEA based on CRYGC (Hsa)
- crygdl.40 (crystallin gamma D like gene 40): implicated via orthology, IEA based on Cryga (Mmu), Cryge (Mmu); IEA based on CRYGC (Hsa)
- slc33a1 (solute carrier family 33 (acetyl-CoA transporter), member 1): implicated via orthology, IEA based on SLC33A1 (Hsa)
- LOC100490813 (gamma-crystallin-4): implicated via orthology, IEA based on CRYGC (Hsa); IEA based on Cryga (Mmu)
- LOC100491214 (matrix metalloproteinase-18): marker via orthology, IEA based on MMP3 (Hsa)
- crygdl.34 (crystallin gamma D like gene 34): implicated via orthology, IEA based on CRYGC (Hsa); IEA based on Cryga (Mmu), Cryge (Mmu)
- b2m (beta-2-microglobulin): marker via orthology, IEA based on B2M (Hsa)
- crygdl.15 (crystallin gamma D like gene 15): implicated via orthology, IEA based on CRYGC (Hsa); IEA based on Cryga (Mmu)
- LOC116406474 (gamma-crystallin-1-like): implicated via orthology, IEA based on CRYGC (Hsa); IEA based on Cryga (Mmu)
- anxa1.3 (annexin A1 gene 3): marker via orthology, IEA based on Anxa1 (Rno)
- g6pd (glucose-6-phosphate dehydrogenase): implicated via orthology, IEA based on G6pd (Rno)
- crygdl.24 (crystallin gamma D like gene 24): implicated via orthology, IEA based on CRYGC (Hsa); IEA based on Cryga (Mmu), Cryge (Mmu)
- gja3 (gap junction protein alpha 3): implicated via orthology, IEA based on GJA3 (Hsa), Gja3 (Rno)
- crygdl.25 (crystallin gamma D like gene 25): implicated via orthology, IEA based on CRYGC (Hsa); IEA based on Cryga (Mmu)
- sipa1l3 (signal induced proliferation associated 1 like 3): implicated via orthology, IEA based on sipa1l3 (Dre)
- galk1 (galactokinase 1): implicated via orthology, IEA based on GALK1 (Hsa)
- hsf4 (heat shock transcription factor 4): implicated via orthology, IEA based on HSF4 (Hsa), hsf4 (Dre)
- pik3c2a (phosphatidylinositol-4-phosphate 3-kinase catalytic subunit type 2 alpha): implicated via orthology, IEA based on PIK3C2A (Hsa), pik3c2a (Dre)
- lim2 (lens intrinsic membrane protein 2): implicated via orthology, IEA based on Lim2 (Mmu); IEA based on LIM2 (Hsa)
- LOC116412008 (gamma-crystallin-1-like): implicated via orthology, IEA based on CRYGC (Hsa); IEA based on Cryga (Mmu), Cryge (Mmu)
- mip (major intrinsic protein of lens fiber): implicated via orthology, IEA based on MIP (Hsa)
- bfsp2 (beaded filament structural protein 2): implicated via orthology, IEA based on BFSP2 (Hsa)
- map2k1 (mitogen-activated protein kinase kinase 1): implicated via orthology, IEA based on Map2k1 (Rno)
- xdh (xanthine dehydrogenase): marker via orthology, IEA based on Xdh (Rno)
- akr1b1 (aldo-keto reductase family 1, member B1 (aldose reductase)): implicated via orthology, IEA based on AKR1B1 (Hsa); IEA based on AKR1B1 (Hsa), Akr1b1 (Rno)
- slc45a2 (solute carrier family 45 member 2): implicated via orthology, IEA based on slc45a2 (Dre)
- crygdl.30 (crystallin gamma D like gene 30): implicated via orthology, IEA based on Cryge (Mmu)
- tkfc (triokinase/FMN cyclase): implicated via orthology, IEA based on TKFC (Hsa)
- crygdl.32 (crystallin gamma D like gene 32): implicated via orthology, IEA based on Cryge (Mmu)
- adam10 (ADAM metallopeptidase domain 10): marker via orthology, IEA based on Adam10 (Rno)
- cryga.6 (crystallin gamma a gene 6): implicated via orthology, IEA based on CRYGC (Hsa)
- rbm24 (RNA binding motif protein 24): implicated via orthology, IEA based on rbm24a (Dre)
- cryga.3 (crystallin gamma a gene 3): implicated via orthology, IEA based on CRYGC (Hsa); IEA based on Cryga (Mmu), Cryge (Mmu)
- pax6 (paired box 6): implicated via orthology, IEA based on PAX6 (Hsa), Pax6 (Mmu)
- gcnt2.2 (glucosaminyl (N-acetyl) transferase 2 (I blood group), gene 2): implicated via orthology, IEA based on GCNT2 (Hsa)
- arl2 (ARF like GTPase 2): implicated via orthology, IEA based on ARL2 (Hsa)
- crygdl.37 (crystallin gamma D like gene 37): implicated via orthology, IEA based on Cryga (Mmu), Cryge (Mmu); IEA based on CRYGC (Hsa)
- ccs (copper chaperone for superoxide dismutase): implicated via orthology, IEA based on CCS1 (Sce)
- cryga (crystallin gamma a gene 1): implicated via orthology, IEA based on Cryge (Mmu); IEA based on CRYGC (Hsa)
- cryba4 (crystallin beta A4): marker via orthology, IEA based on Cryba4 (Rno)
- cryab (crystallin alpha B): marker via orthology, IEA based on Cryab (Rno) | implicated via orthology, IEA based on cryaba (Dre), cryabb (Dre)
- LOC108644466 (gamma-crystallin-4): implicated via orthology, IEA based on Cryga (Mmu); IEA based on CRYGC (Hsa)
- cat.2 (catalase, gene 2): marker via orthology, IEA based on CAT (Hsa), Cat (Rno)
- crygdl.47 (crystallin gamma D like gene 47): implicated via orthology, IEA based on Cryge (Mmu)
- jam3 (junctional adhesion molecule 3): implicated via orthology, IEA based on JAM3 (Hsa)
- casp9 (caspase 9): marker via orthology, IEA based on Casp9 (Rno)

Further genes annotated to more specific terms (53):
- abhd12 (abhydrolase domain containing 12)
- agk (acylglycerol kinase)
- atm (ATM serine/threonine kinase)
- bfsp1 (beaded filament structural protein 1)
- chmp4b (charged multivesicular body protein 4B)
- clpb (ClpB family mitochondrial disaggregase)
- cryba2 (crystallin beta A2)
- crybb3 (crystallin beta B3)
- dnmbp (dynamin binding protein)
- epg5 (ectopic P-granules autophagy protein 5 homolog)
- epha2 (EPH receptor A2)
- ercc1 (excision repair cross-complementation group 1)
- ercc2 (excision repair cross-complementation group 2)
- fto (FTO alpha-ketoglutarate dependent dioxygenase)
- gemin4 (gem nuclear organelle associated protein 4)
- gls (glutaminase)
- hsp70 (heat shock 70kDa protein)
- hspa1b (heat shock protein family A (Hsp70) member 1B)
- hspa1l (heat shock protein family A (Hsp70) member 1 like)
- hspb1 (heat shock protein family B (small) member 1)
- hspb2 (heat shock protein family B (small) member 2)
- hspb6 (heat shock protein family B (small) member 6)
- hspb8 (heat shock protein family B (small) member 8)
- hycc1 (hyccin PI4KA lipid kinase complex subunit 1)
- hycc2 (hyccin PI4KA lipid kinase complex subunit 2)
- inpp5k (inositol polyphosphate-5-phosphatase K)
- itm2b (integral membrane protein 2B)
- lemd3 (LEM domain containing 3)
- LOC100486003 (uncharacterized LOC100486003)
- LOC100488960 (metallothionein)
- LOC100490385 (glutathione S-transferase P 1)
- LOC101730710 (glutathione S-transferase P 1)
- MGC75752 (uncharacterized protein MGC75752)
- nhs (NHS actin remodeling regulator)
- opa3 (optic atrophy 3 (autosomal recessive, with chorea and spastic paraplegia))
- rab18 (RAB18, member RAS oncogene family)
- rab3gap1 (RAB3 GTPase activating protein catalytic subunit 1)
- rab3gap2 (RAB3 GTPase activating non-catalytic protein subunit 2)
- sil1 (SIL1 nucleotide exchange factor)
- sirt1 (sirtuin 1)
- slc16a12 (solute carrier family 16 member 12)
- slc25a4 (solute carrier family 25 member 4)
- slc25a5 (solute carrier family 25 member 5)
- srd5a3 (steroid 5 alpha-reductase 3)
- tbc1d20 (TBC1 domain family member 20)
- tdrd7 (tudor domain containing 7)
- tiam1 (T cell lymphoma invasion and metastasis)
- timm29 (translocase of inner mitochondrial membrane 29)
- unc45b (unc-45 myosin chaperone B)
- vim (vimentin)
- wrn (Werner syndrome, RecQ helicase-like)
- XB22062350 (provisional ortholog of N-acetyltransferase 2)
- xrcc1 (X-ray repair complementing defective repair in Chinese hamster cells 1)

Disease: cataract
A lens disease characterized by clouding of the lens inside the eye which leads to a decrease in vision.
Identifier: DOID:83
Synonyms: cataracts; Lens Opacification; lens opacities; lens opacity; membranous cataract; membranous cataracts
Parent terms: is a monogenic disease; is a lens disease
Child terms with annotated genes: Kahrizi syndrome (1); Warburg micro syndrome (4); Vici syndrome (1); Nance-Horan syndrome (1); hypomyelinating leukodystrophy 5 (2); CASGID syndrome (1); ITM2B-related cerebral amyloid angiopathy 2 (1); neurodevelopmental disorder with cataracts, poor growth, and dysmorphic facies (1); cataract 47 (1); cataract 48 (2); foveal hypoplasia 1 (1); aniridia 1 (1); adult-onset myofibrillar myopathy 2A (6); Sengers syndrome (4); PHARC syndrome (1); Marinesco-Sjogren syndrome (1); congenital muscular dystrophy with cataracts and intellectual disability (1); cerebrooculofacioskeletal syndrome 2 (1); cerebrooculofacioskeletal syndrome 4 (1); neurodevelopmental disorder with microcephaly, cataracts, and renal abnormalities (1); 3-methylglutaconic aciduria type 7 (1); cataract 6 multiple types (1); cataract 1 multiple types (1); cataract 27 (1); cataract 4 multiple types (33); cataract 2 multiple types (57); cataract 39 multiple types (44); cataract 42 (1); cataract 18 (1); cataract 12 multiple types (1); cataract 41 (1); cataract 13 with adult i phenotype (2); cataract 46 juvenile-onset (1); cataract 38 (1); cataract 36 (1); cataract 30 (1); cataract 11 multiple types (1); cataract 16 multiple types (1); cataract 15 multiple types (1); cataract 14 multiple types (1); cataract 5 multiple types (1); cataract 21 multiple types (1); cataract 10 multiple types (1); cataract 43 (1); cataract 7 (33); cataract 45 (1); cataract 19 multiple types (1); cataract 33 (1); cataract 31 multiple types (1); cataract 9 multiple types (2); cataract 44 (1); cataract 22 multiple types (1); cataract 3 multiple types (1); cataract 17 multiple types (1); cataract 23 (1); cataract 40 (1); hereditary spastic paraplegia 9A (1); hyperferritinemia-cataract syndrome (1); optic atrophy 3 (1); Ayme-Gripp syndrome (1)
